cGMP metabolic process (GO:0046068)
Caenorhabditis elegans, WormEnrichr library GO Biological Process AutoRIF Predicted zscore

Set type: genes predicted for the term from their co-expression with genes already linked to it

Genes (200):
unc-43, tbc-16, gpr-158, lev-10, gbb-1, glc-3, abts-3, glb-25, inx-1, jnk-1, T28D6.5, F28E10.1, lgc-56, rbf-1, npr-3, nssp-70, unc-58, pdf-1, unc-49, nlp-14, F54E4.3, frm-8, unc-41, npr-16, olrn-1,
T12A7.2, VM106R.1, kcnl-3, twk-17, H01G02.3, ckr-2, arrd-17, aex-3, rpy-1, prhg-1, shw-1, avr-14, snt-4, unc-104, sng-1, egl-19, rgs-6, madd-4, cah-2, cha-1, ilcr-1, syd-1, dmsr-1, sue-1, cah-6,
cka-2, Y73F8A.5, R13H7.2, ptp-3, nlp-8, glr-5, F54G2.1, npr-2, ida-1, sipa-1, nca-2, tpa-1, amt-3, lge-1, tom-1, nrsn-1, nhr-1, mfsd-6, C29H12.6, nep-21, T13H5.1, nrx-1, sad-1, mpz-1, bug-1,
K05F1.6, acy-2, plc-1, frm-3, unc-10, dgk-1, arcp-1, cdka-1, cab-1, fmil-1, C03H5.6, K02F2.5, srsy-2, unc-25, sbt-1, Y106G6G.2, cal-4, unc-2, lec-3, cest-19, sem-4, DH11.5, ccb-1, dmsr-8, unc-13,
unc-73, frpr-9, seb-3, twk-43, acy-1, unc-77, F32B5.7, slo-1, jip-1, arrd-6, unc-36, tax-6, qui-1, kin-29, pdfr-1, jph-1, che-12, flp-9, mec-1, H10E21.5, pde-4, kin-1, nep-26, dop-3, rhgf-1,
unc-18, tmc-1, sol-1, clip-1, exp-2, unc-80, F21D12.3, kcnl-1, ubc-17, rab-3, gpa-7, lad-2, dgk-5, unc-9, unc-103, pghm-1, unc-14, egl-2, Y54G2A.26, cmk-1, gbb-2, unc-7, mgl-3, rga-6, unc-79,
apt-9, nep-11, glb-24, dop-2, F20D6.8, ZC581.9, C34B4.3, shk-1, dgk-3, C26D10.6, T06G6.3, pde-1, W05H12.1, cpna-5, gar-2, glr-1, ncx-4, Y9C2UA.1, ptl-1, pitp-1, dyc-1, tyra-3, scd-2, exc-7, slo-2,
marc-5, tmem-132, shl-1, unc-1, tag-180, F10E7.9, lgc-39, clh-2, pll-1, daf-37, hif-1, egl-8, F57C7.4, npr-18, lim-9, T28D6.4, gpcp-1, H11E01.3, gar-1, trk-1, kvs-3, sto-2, dop-5, camt-1, ZK265.7
